Organism: Homo sapiens
Source: Harmonizome dataset JASPAR Predicted Human Transcription Factor Targets 2025
Set type: transcription factor
Association: target gene-transcription factor associations predicted using known transcription factor binding site motifs
Measurement: association by computational motif search

Genes (1043):
H4C15 SLC39A13-AS1 H3C7 TMCO2 UBTFL1 THBS2 ARL9 SPDYE8 MAP1LC3C SPATA17 DCAF10 SLC14A2 CSNK2A3 UBAP1L AKR1C4 CRCP FSD1L WDR70 MRPL13 HSD17B3 RRAS2 EFHD1 FZD9 TTC24 NEIL1
APOH GLT6D1 NLRP4 CDK12 RPS9 VN1R5 GABRR3 TEX13D PRAMEF13 POLR3E ENTHD1 PCDHGA6 DDI2 ACTR3 MED25 TMA7 ZNF229 IHO1 EXTL3 SLC26A7 ZNF254 DEFB131A OR9I1 RGS18 DEFB119
RNASE6 KCNH5 KLRC4 AGTR1 DTX4 FMO4 CDH26 SH3BGRL SELENOT BUB1B-PAK6 ZNG1F MIURF OR13D1 CD86 SGK3 MRPS35 SNX24 PRR20E OR4L1 COPS2 PRR23D2 FABP2 NUBPL OR51E2 OR51C1
CDC42EP1 FANCG CTSB TRAPPC8 TPSB2 EXOSC3 FAM25G SMG8 MMP12 SLC27A1 SLC44A5 MLST8 MBLAC1 OR5C1 UQCRC1 OR4N2 PTPRA SPAG4 SH3BP5 CAPN1 CCDC200 EPB41L1 CDPF1 ZNF843 TRIM43B
CORO7-PAM16 MAVS OR12D2 UFC1 AADACL2 MAP1LC3A TRIM64 SPDYE18 ZSWIM1 GPATCH1 TLCD3B ZNF83 EVPLL G3BP2 PARP9 COX6B1 SMIM47 NDEL1 WDR13 CARHSP1 SEC14L2 PRAMEF14 KCNS1 ERICH5 SCGB2A1
TMEM39B OR4D9 RAB26 ZBED11 NAA16 SLC35G6 ADCK1 MAGIX FRAT1 EVA1A DYTN GRIK5 ISY1-RAB43 PRAMEF26 ASB18 MAGEB16 TVP23C-CDRT4 BRSK1 CELA2A VPS72 FPGT-TNNI3K TMIGD1 GORAB UTP11 SANBR
CHD9NB ATMIN KCNJ6 COMMD3 TOP3A GPATCH2 LRRC37A3 CTSC SUCNR1 TMED2 NPFFR2 HDAC1 ATP6V0A1 PRR27 LCN12 ATP1B2 MED11 IFI44L PLIN2 OR11H4 RBM17 MOSPD3 CCDC18 RBL2 SNU13
CFAP300 WASL-DT SPMIP11 F2RL2 COMMD3-BMI1 PPME1 C2CD3 RGS4 IL3RA FBXO40 AKR1B10 FNDC9 PPIP5K1 ATF7 NF2 ALG10B CHURC1-FNTB POMGNT1 RPSA2 KDSR-DT SIDT1 COL14A1 PGK2 TSLP SRRM1
SYTL1 HYPK SLC28A3 SYT12 ATP6V1G3 KRCC1 OR8D1 SMCR8 TRIM51 INSL4 KCTD16 OR4K13 SIRPA RAP1B PHC1 TULP2 TANK OR1Q1 COX7A2 RAD17 SYNE1 LMNB1 PIWIL3 MACIR H2AC11
BFAR PARN ITGA6 HTATIP2 HOOK3 ZSCAN4 SLC24A5 ARHGEF9 ANXA2 DEFB128 PCDHGA12 KANSL3 RPUSD2 YOD1 PTX3 GOLGA7 FER1L5 IDO1 TRIM49B TRIM49C SHROOM3 PNLIPRP3 VIRMA RBMY1D CNIH4
LRTM3 LALBA FGF13 LOC100996750 TAS2R3 ABHD10 DDC SUPT5H ABCG1 RPS16 RNF26 IRAG2 SYT1 ARR3 NEK7 PARP15 DSCAM BTN3A3 ZACN KLRC3 C1QTNF9 IMPG1 CXCL10 KNL1 GNL2
VMP1 GOLGA8B RD3L ABCB1 UQCRH GRM3 OR4C45 HMGN5 OR1L4 NT5C1B-RDH14 UCK2 OR4N5 PTP4A1 FBXO28 HSPA2 PHF11 ST6GALNAC5 CCN6 ZSCAN5C SSU72L3 A1CF ASPN WIPF3 CRYBA1 OR2AK2
TMPRSS15 SET DCLRE1A OR5V1 OR4K5 OR4K17 OR5AL1 NHLRC2 TMEM106C SLC25A36 BPIFA3 ALDH1A1 IL2 RLF MAP1S COX5A KLHL12 GSC2 ODF4 CLEC4C GTF3C6 RPL5 DGCR8 NANOGNB PSMD8
RPGRIP1L NOP2 ATP6V0A2 PLA2G4C TAF5 ALAD SUN3 ZNF212 GABPB2 CARNS1 PEX11A GLTPD2 CDC42SE1 APOL5 RPP14 LIMK1 ZNF292 RBM8A TARDBP MEIOB CD37 ITIH1 LGALS3 CAMSAP3 ZNF157
ZNF154 MUC20 SPDYE11 PCGF3 RLN3 HAUS1 RCCD1 SCARB1 PKD1L2 PPP1R9B PRICKLE3 NPPC CUTC AKAP14 PIGL FFAR2 PPP1R15A RPS15 PPP4C AMHR2 DEDD2 RPL14 RPL11 SPDYE17 ABHD13
LAP3 GTF2E2 WDR93 TAF1L DDIAS ATCAY SPCS1 FKBPL EIF4B GIPC3 ATP5F1A HTD2 CFAP418 ZNF723 TUBB8B SNORC SPDYE12 RLIG1 GNG14 GSDMC RNGTT HMGB4 CYP2D7 DCN MRPS17
HMBS RPGRIP1 ITGB5 MESP2 ZYG11B CDCA4 MYADM RRH DDHD2 SLC29A1 CD52 ERMAP BRWD1 LHFPL5 PHGDH CXCR1 PLBD2 ANKAR PLAU SMAD3 CCDC159 LGALS3BP ZKSCAN4 MCF2 ACSM5
PLOD1 ZNF534 OR14A16 VPS37B ALG13 LPO MAP4K2 MED9 PRDX4 RHOJ SMCO2 MAST2 TLN1 KRTAP5-2 HSPBAP1 CLCN3 MPZ RRP12 SEC24A RGPD2 GPHB5 OR1L1 ASCC1 OR13C8 ECHDC1
SLC39A5 VRK1 MFAP5 DUSP14 RRAD TM4SF20 KRT24 CEP290 SMUG1 SEC23A TMTC3 DCAF4L1 DIS3L PGAM4 MTBP IL22RA2 ZNF492 WDR82 BBC3 INHBC ZNF583 ATP6V1B2 PCDHA6 OAS2 PCDHB11
OR4F3 NAA35 BDP1 CREB3L4 LECT2 IFNL1 L1TD1 RFXANK ASIC5 SRGAP2 LEKR1 RPS27A RAB37 ZNF609 F11R IGFLR1 OTOA PLPP6 PIMREG ILRUN SVBP GARIN1A CFAP73 CRIPTO3 FAM240A
SPATA31H1 CIROZ GAS2L1 RFC2 ARCN1 ZIM3 RNF207 UBL4A KCNN1 TTLL10 ANKLE1 MTG1 ZNF554 SIRT4 ZNF43 TMEM145 CLTA IFITM2 LRP1B RNF113B SPDYE16 MCTS2 TRAPPC6B TRIML1 EVI2B
CLEC18B FAM151A LAMB1 AHRR OR2C1 ERVV-2 NAPEPLD YBX1 WWP2 RPL7A DEFA6 GSTA5 SPANXA2 NFKB2 PKIG PNPO CHURC1 ZNF623 SLC7A9 TBC1D15 ATIC DNAH12 OCRL FDCSP ZNF365
MRPL40 MRPL48 LETMD1 FBXL5 PRR5L NCAPH SPACA5B CGN GPNMB M6PR PFAS RPL35A AMPD2 WFDC11 ZNF483 TCEAL7 CRYGB MSANTD3-TMEFF1 NUDT17 TBC1D22A PPP2R3A COX16 TMEM74 UBE2T MYCT1
TIMELESS PHKG2 ZNF716 SULT1A1 CSMD3 NME4 NME2 PRMT6 CD200 GCDH CD200R1L SACK1A NPM1 WDR88 MED22 SPANXB1 KRTAP10-11 LURAP1 SRSF9 ZNF99 BCAP29 NCAN ZNF177 TXLNA PTPRF
RAB15 RHOBTB1 TSPO CASP10 SAMD15 RBMS2 FBXO27 PRDM7 TSPAN3 ZNF444 RDH8 TRIM38 KLB COMMD9 C3AR1 NIPSNAP2 SEPTIN2 KAT14 SMIM40 CSTPP1 LRRC28 OR1S1 EPB41L5 SAMSN1 TBKBP1
NRIP1 DNAJC15 FASN TBC1D12 S100Z EIF3C SMIM10L1 DHX34 DHX35 STEAP1 MYL4 TTC1 PIKFYVE OR8S1 GNAL FAM229B KLKB1 XCL2 TM4SF1 DYRK1A IDH1 SLC5A7 CSRP1 MIER3 SNRPE
FEZ2 ESM1 IFNL2 HTR3E RPN2 PROC ZMYM4 SLC2A2 OR6F1 CSN1S1 TMOD1 LOC107985101 SOS1 GTF2H4 NRIP3 TARBP2 LY6G5C SLC22A5 TLK2 OOEP FFAR3 GNPDA1 GPHN OR10H2 GASK1B
PHACTR2 GCNT1 SUGCT UNC50 INPP4A REG1A TSPAN11 MAP1LC3B2 NFKB1 IL1A OR5W2 SLC35C1 HSD17B6 PSKH2 RFC4 HTR1F KDM8 POLR3F OR2M3 SLC13A2 ALPK3 CCDC51 SLC25A53 MRPL47 OMG
NAV3 ABCA13 RHAG C4BPB PSMA8 NLRP7 NDUFB5 STAP1 NRXN1 CPLX3 CLCN4 PLEKHM3 ICOS ERLIN2 PKN2 BCHE PPT2 TCAF1 COA5 COA4 MED17 SLC15A2 ABCF3 LRCH3 FAM3C
LMO3 CABLES1 PPP1R10 ATXN7 TM4SF4 PAAF1 OR4K14 TXNDC9 CD276 FMNL1 HECA BAX ZDHHC13 PTPRC UGT2A2 OR5B21 TEK PLCB1 RGS20 KDM4C IMPG2 SMPX ZNF225 ADPRHL1 BCL11B
YIPF5 PDE4C OR4M2B VXN GARIN1B FMNL1-AS1 PCNA OSR1 GATAD1 FCRLB PMP2 EPHB3 TUBG2 TMEM128 FAM89A GDNF CCZ1B BRK1 ZDHHC2 SPINK7 GJA9 TMEM234 CP FCER1A EFCAB11
CTAGE8 TMEM37 LYZ CD200R1 ZNF84 PPIAL4E ANKFN1 CDH11 TDP1 KXD1 POLR3B TXNIP OLR1 PPAN-P2RY11 UFM1 PPFIBP1 KCNJ16 AKTIP GALNT12 HTR4 DNAJB6 OR4M1 MRGPRX4 RBP4 SMCO3
SDC2 DDX54 SLC22A7 RXRG IKZF3 TCEAL2 PRAMEF1 PRAMEF2 CBY3 TMEM71 B3GALT5 TRAT1 RITA1 FNDC7 BATF PLCH2 ZNF75A TNKS NIPSNAP3B SERP1 ARID3B FABP9 ZDHHC17 DNAI2 MLPH
VIM STYK1 TLR1 TLR6 COG6 MYOT OR4Q2 ZNF862 PINLYP NPIPB7 SLC35A1 KHDC1L DUSP6 APH1B MAIP1 SINHCAF PWWP3B DEFB131B SPMIP6 GLB1L3 IRGM OR4A15 GON4L BRDT MBOAT4
EXOSC5 NUF2 PROM2 GORASP2 VCL REG4 AMBN LRIT3 RBMS3 OR6N2 BICRAL SCHIP1 PTHLH OR52I1 PM20D2 KRT12 SLTM GMNN OR52N1 BPNT1 SERPINB3 DHRS11 WDR11 SLC38A9 PRSS37
HS6ST2 LRRK2 CPA2 OR5D16 AQP9 ZC3H18 MYO3B GULP1 KRTAP21-3 MIA3 GNG2 TRIM26 OR2AP1 FUT8 GLRX KCNJ13 CDC14A SPINT4 CD3E EYA4 CACYBP CUBN G2E3 DEFB121 PARM1
HBS1L KCNJ2 OR2AG1 KRT26 PCDHB9 MS4A6E LIPI NXPE4 OR6C3 ERI1 LIX1 TMA16 RB1CC1 ADIG GPR85 TNPO1 CNTN6 GPSM2 BHLHE41 OR10P1 FLAD1 HAO2 PPP1R2C PRAMEF33 SERTM2
CALHM4 KDM4F OPN1MW3 SERPINB4 ULK1 KRTAP19-7 CAV1 ANGPTL3 TTLL2 UBE2K MED18 XKR9 PCDHB3 USP17L10 IDO2 TFEC FAM107B SPART RADX PATL2 OR2T33 IL21 BCL6 KLC1 FGA
PTGR2 C2CD4A IL36R TAS2R50 EFCAB3 EBLN2 CTAGE15 B2M OR6P1 SEH1L EPYC IL13RA1 DEFB112 ACKR2 ADGRF1 GSK3A OR56B1 LAMP5 OR5AC2 GPRC5D GATB KRTAP9-8 KRTAP9-4 MAP4K5 CT83
GPRASP1 HIGD1A ST8SIA4 GAD1 PBDC1 LUZP1 NAALAD2 ATG16L1 KCNE2 FILIP1L CD1E LIPH LRRC8D SCG2 RNF17 KLHL36 DMXL1 CRACR2A TATDN2 SPATA20 RANGRF SRPK2 TMPRSS7 SLC2A9 OR2T4
SEPTIN14 ITPRID2 DMAC1 ALKAL1 SLC60A2 ATXN3L CD247 GFRAL TMEM205 SEC31B RBMY1F RBMY1E MCU LRRTM3 SRY POP5 RAB3D OR14L1 KRTAP1-3 NOTCH2 DBR1 KLHL41 TNR CSTA PLSCR5
MARCKS RNF148 POLR1A KRTAP4-9 ALDH8A1 NUDT6 VEPH1 SPINK4 GPR52 COL4A6 COL4A5 OR5P3 TRIM61 CLEC3A ANXA10 CPAMD8 KIF5A CFAP299

Gene set: GSC
goosecoid homeobox. This gene encodes a member of the bicoid subfamily of the paired (PRD) homeobox family of proteins. The encoded protein acts as a transcription factor and may be autoregulatory. A similar protein in mice plays a role in craniofacial and rib cage development during embryogenesis. [provided by RefSeq, Jul 2008] (NCBI Entrez Gene Database, 145258)
Link: https://ncbi.nlm.nih.gov/gene/145258
